# zygodactyly type 3

Organism: Homo sapiens
Source: GenCC gene-disease validity submissions

Genes (1):
- HOXD13 (homeobox D13): supportive (autosomal dominant, Orphanet) PMID:24789103

Identifier: MONDO:0017544
